Cell type: Erythroblast, Lung
Species: Mus musculus
Database: CellMarker 2.0
Cell Ontology: CL:0000765
Papers: Short-term exposure to intermittent hypoxia leads to changes in gene expression seen in chronic pulmonary disease. eLife 2021 (PMID 33599610)
Tissue: Lung
Condition: normal

Marker genes (2):
- Fech (ferrochelatase): experiment (PMID 33599610)
- Gypa (glycophorin A): experiment (PMID 33599610)
